GO term: non-canonical Wnt signaling pathway
Species: Xenopus tropicalis
Database: Gene Ontology annotations
Description: A type of Wnt signaling pathway in which Wnt binding to its receptor on the surface of a target cell results in the by propagation of the molecular signals via effectors other than beta-catenin.
Identifier: GO:0035567
Synonyms: beta-catenin-independent Wnt receptor signaling pathway; non-canonical Wnt receptor signaling pathway; non-canonical Wnt receptor signalling pathway; non-canonical Wnt-activated signaling pathway
Parent terms: is a Wnt signaling pathway
Child terms with annotated genes: Wnt signaling pathway, planar cell polarity pathway (2)
Aspect: biological process
Evidence codes: IBA biological aspect of ancestor; ISS sequence or structural similarity

Genes annotated directly (1):
- wnt11 (Wnt family member 11): acts upstream of or within, ISS

Genes annotated directly: involved in, IBA (17):
sfrp5, sfrp2, fzd10, fzd4, fzd8, fzd2, sfrpx, fzd9, fzd3, frzb, frzb2, szl, sfrp4, fzd1, fzd6, fzd5, sfrp1

Further genes annotated to more specific terms (2):
- ryk (receptor like tyrosine kinase)
- vangl2 (VANGL planar cell polarity protein 2)
